CDK6 (Homo sapiens): relations recorded in curated interaction databases

CDK6 interacts with ABI1 (IntAct) [PMID 22094256]; ABI2 (BioGRID) [PMID 22094256]; ACE2 (BioGRID) [PMID 36057605]; AKT1 (BioGRID) [PMID 28205554]; AMY2A (IntAct/BioGRID) [PMID 23602568]; ANKRD12 (IntAct/BioGRID) [PMID 22094256]; APOBEC1 (IntAct/BioGRID) [PMID 32296183]; AR (IntAct/BioGRID/HPRD) [PMID 15790678, 25241761]; ARAF (BioGRID) [PMID 28205554]; ARNT (BioGRID) [PMID 28205554]; ATF6B (IntAct/BioGRID) [PMID 22094256]; ATXN1 (IntAct/BioGRID/HPRD) [PMID 16713569]; BCL11A (IntAct/BioGRID) [PMID 22094256]; BECN1 (BioGRID) [PMID 28205554]; BSPRY (BioGRID) [PMID 33961781]; CA4 (BioGRID) [PMID 33961781]; CALCOCO2 (BioGRID) [PMID 33545068]; CALHM5 (IntAct/BioGRID) [PMID 28514442, 33961781]; CASC3 (IntAct/BioGRID) [PMID 22094256]; CBLC (BioGRID) [PMID 28205554]; CBY1 (IntAct/BioGRID) [PMID 22094256]; CCNA2 (BioGRID) [PMID 9716181, 35831314]; CCND1 (BIND/IntAct/DIP/BioGRID/HPRD) [PMID 9178893, 9380698, 10022865, 10580009, 11160398, 11360184 and 14 more]; CCND2 (IntAct/BioGRID) [PMID 9178893, 10022865, 10477583, 11360184, 23602568, 28205554 and 2 more]; CCND3 (BIND/IntAct/DIP/BioGRID/HPRD) [PMID 8114739, 9716181, 10477583, 11360184, 15232106, 16096642 and 20 more].
CDK6 interacts with CCNE1 (BioGRID) [PMID 9716181, 28205554]; CCNH (IntAct/BioGRID) [PMID 32296183]; CCNI (IntAct/BioGRID) [PMID 32296183]; CCNT1 (IntAct/BioGRID) [PMID 26186194, 28514442, 33961781]; CCNT2 (IntAct/BioGRID) [PMID 26186194, 28514442, 33961781]; CD44 (BioGRID) [PMID 28205554]; CDC37 (IntAct/BioGRID/HPRD) [PMID 8666233, 9150368, 24292678, 25036637, 33961781]; CDC6 (IntAct/BioGRID) [PMID 22094256]; CDH1 (BioGRID) [PMID 35525274]; CDK1 (BioGRID) [PMID 35831314]; CDK2 (IntAct/BioGRID) [PMID 10934208, 25241761, 35831314]; CDK4 (IntAct/BioGRID/HPRD) [PMID 9380698, 12006580, 23455922, 28205554, 33961781, 35831314]; CDK5 (IntAct/BioGRID) [PMID 32707033]; CDK5R1 (BioGRID) [PMID 22654103]; CDK7 (BIND/BioGRID) [PMID 7629134]; CDKL3 (IntAct/BioGRID) [PMID 23602568]; CDKN1A (BIND/IntAct/BioGRID/HPRD) [PMID 10022865, 15232106, 20102411, 23737759, 28514442, 33961781 and 1 more]; CDKN1B (IntAct/BioGRID) [PMID 10022865, 11360184, 16782892, 18615582, 21439954, 25241761 and 3 more]; CDKN1C (IntAct/BioGRID) [PMID 26186194, 28514442, 33961781]; CDKN2A (BIND/IntAct/DIP/BioGRID/HPRD) [PMID 8805225, 9380698, 9482104, 9751050, 10022865, 10491434 and 14 more]; CDKN2B (IntAct/BioGRID) [PMID 10022865, 23602568, 25416956, 26186194, 26578655, 28205554 and 4 more]; CDKN2C (BIND/IntAct/BioGRID/HPRD) [PMID 8001816, 8840966, 9482104, 10022865, 11124804, 12370184 and 14 more]; CDKN2D (BIND/IntAct/DIP/BioGRID/HPRD) [PMID 9751050, 9751051, 10022865, 23602568, 25416956, 26186194 and 5 more]; CIAO2A (BioGRID) [PMID 33961781]; CLASRP (IntAct/BioGRID) [PMID 22094256].
CDK6 interacts with CNOT7 (HPRD) [PMID 10602502]; COP1 (BioGRID) [PMID 37689310]; CTNNB1 (IntAct/BioGRID/HPRD) [PMID 17208333, 25241761]; DAB1 (BioGRID) [PMID 15110774, 25416956]; DDIT3 (IntAct/BioGRID) [PMID 22094256]; DEDD2 (IntAct/BioGRID) [PMID 22094256]; DMBT1 (IntAct/BioGRID) [PMID 23602568]; DNMT3B (BIND) [PMID 9482104]; EBF4 (IntAct/BioGRID) [PMID 22094256]; EEF1AKMT3 (BioGRID) [PMID 33961781]; EGLN2 (BioGRID) [PMID 26644182]; EIF2AK1 (IntAct/BioGRID) [PMID 26186194, 28514442, 33961781]; EIF4ENIF1 (IntAct/BioGRID) [PMID 22094256]; EIF5A (IntAct/BioGRID) [PMID 32707033]; ELAVL1 (BioGRID) [PMID 19322201]; ELK1 (IntAct/BioGRID) [PMID 22094256]; ELOA2 (IntAct/BioGRID) [PMID 22094256]; EML3 (BioGRID) [PMID 36736316]; EPB41L5 (BioGRID) [PMID 33961781]; EPHA2 (BioGRID) [PMID 28205554]; ERBB2 (BioGRID) [PMID 28205554]; EZH2 (IntAct/BioGRID) [PMID 22094256]; FARP2 (BioGRID) [PMID 35525274]; FBXO7 (BIND/BioGRID) [PMID 16096642, 18495667]; FGFR4 (BioGRID) [PMID 28205554].
CDK6 interacts with FKBP5 (IntAct/BioGRID) [PMID 28514442, 33961781]; FOXM1 (IntAct/BioGRID) [PMID 22094256]; FOXO3 (IntAct/BioGRID) [PMID 22094256]; FZR1 (BioGRID) [PMID 28205554]; GBF1 (BioGRID) [PMID 31519766]; GLIS1 (BioGRID) [PMID 28205554]; GLIS2 (BioGRID) [PMID 28205554]; GRM1 (BioGRID) [PMID 28205554]; H1-1 (BioGRID) [PMID 9885575, 16878158]; HEXIM1 (BioGRID) [PMID 29845934]; HGF (BioGRID) [PMID 28205554]; HIF1A (BioGRID) [PMID 28205554]; HSF1 (IntAct/BioGRID) [PMID 22094256]; HSP90AA1 (BioGRID) [PMID 22939624]; HSP90AA5P (IntAct/BioGRID) [PMID 26186194, 28514442, 33961781]; HSP90AB1 (IntAct/BioGRID) [PMID 22939624, 33961781]; ISL1 (IntAct/BioGRID) [PMID 22094256]; KAT2A (BioGRID) [PMID 28205554]; KDELR2 (BioGRID) [PMID 28205554]; KEAP1 (BioGRID) [PMID 28205554]; KIF26B (BioGRID) [PMID 22768111]; KLC3 (BioGRID) [PMID 33961781]; KLF10 (IntAct/BioGRID) [PMID 22094256]; LARP7 (BioGRID) [PMID 29845934]; LATS2 (BioGRID) [PMID 28205554].
CDK6 interacts with LPIN1 (IntAct/BioGRID) [PMID 22094256]; LRRK2 (IntAct) [PMID 31046837]; MAP1LC3B (BioGRID) [PMID 33545068]; MAP2K3 (BioGRID) [PMID 28205554]; MAP2K5 (BioGRID) [PMID 28205554]; MAP3K5 (BioGRID) [PMID 28205554]; MAPK14 (BioGRID) [PMID 28205554]; MAX (BIND) [PMID 12808131]; MCF2L2 (IntAct/BioGRID) [PMID 28514442, 33961781]; MCM10 (BIND/IntAct/BioGRID/HPRD) [PMID 15232106]; MCM2 (BIND/IntAct/BioGRID/HPRD) [PMID 15232106]; MEF2D (IntAct/BioGRID) [PMID 22094256]; MET (BioGRID) [PMID 28205554]; MLLT3 (IntAct/BioGRID) [PMID 22094256]; MOB3C (BioGRID) [PMID 37536630]; MSL3 (IntAct/BioGRID) [PMID 22094256]; MYC (BIND/IntAct/BioGRID) [PMID 12808131, 22094256, 28205554]; MZF1 (IntAct/BioGRID) [PMID 22094256]; N4BP1 (IntAct/BioGRID) [PMID 22094256]; NEU2 (BioGRID) [PMID 33961781]; NF2 (BioGRID) [PMID 28205554]; NFATC3 (IntAct/BioGRID) [PMID 22094256]; NIPBL (IntAct/BioGRID) [PMID 22094256]; NTRK1 (BioGRID) [PMID 25921289]; NUMA1 (IntAct/BioGRID) [PMID 22094256].
CDK6 interacts with NUPR1 (BioGRID) [PMID 32780723]; OTP (IntAct/BioGRID) [PMID 32296183]; PAK4 (IntAct/BioGRID) [PMID 28514442, 33961781]; PCNA (BioGRID/HPRD) [PMID 9667749, 33961781]; PDGFRA (BioGRID) [PMID 28205554]; PEG10 (IntAct/BioGRID) [PMID 32707033]; PHLPP1 (BioGRID) [PMID 33397691]; PIGR (IntAct/BioGRID) [PMID 23602568]; PML (IntAct/BioGRID) [PMID 21840486]; POGZ (IntAct/BioGRID) [PMID 22094256]; PPARGC1A (IntAct/BioGRID) [PMID 22094256]; PPHLN1 (IntAct/BioGRID) [PMID 22094256]; PPM1B (BioGRID/HPRD) [PMID 10934208]; PPM1M (BioGRID) [PMID 33961781]; PPP2CA (BioGRID) [PMID 10934208]; PRX (IntAct/BioGRID) [PMID 22094256]; PSMA3 (BioGRID) [PMID 25416956]; PTK2 (BioGRID) [PMID 35525274]; RAF1 (BioGRID) [PMID 28205554]; RASSF1 (BioGRID) [PMID 28205554]; RB1 (BIND/IntAct/DIP/BioGRID/HPRD) [PMID 7629134, 8822197, 9199321, 9380698, 9885575, 10339564 and 7 more]; RBL1 (IntAct/BioGRID) [PMID 22094256]; RBL2 (IntAct/BioGRID/HPRD) [PMID 12006580, 22094256]; RBM23 (IntAct/BioGRID) [PMID 22094256]; RBPMS (BioGRID) [PMID 27107012].
CDK6 interacts with RCHY1 (BioGRID) [PMID 26186194, 33961781]; RTF2 (BioGRID) [PMID 26186194]; RUNX1 (IntAct/BioGRID/HPRD) [PMID 17431401, 25241761]; SENP3 (IntAct/BioGRID) [PMID 22094256]; SIRT1 (IntAct/BioGRID) [PMID 22094256]; SLBP (IntAct/BioGRID) [PMID 22094256]; SMPD2 (IntAct/BioGRID) [PMID 32707033]; SNCA (BioGRID) [PMID 36634849]; SNIP1 (IntAct/BioGRID) [PMID 22094256]; SOD1 (IntAct/BioGRID) [PMID 32707033]; SORBS1 (IntAct/BioGRID) [PMID 22094256]; SOX10 (IntAct/BioGRID) [PMID 22094256]; SOX5 (IntAct/BioGRID) [PMID 22094256]; SRSF1 (IntAct/BioGRID) [PMID 22094256]; SRSF11 (IntAct/BioGRID) [PMID 22094256]; SRSF12 (IntAct/BioGRID) [PMID 22094256]; SRSF2 (IntAct/BioGRID) [PMID 22094256]; SRSF7 (IntAct/BioGRID) [PMID 22094256]; SSBP2 (IntAct/BioGRID) [PMID 22094256]; STK11 (BioGRID) [PMID 28205554]; SUMO1 (BioGRID) [PMID 24953629]; SYNPO2 (IntAct/BioGRID) [PMID 22094256]; TEAD2 (BioGRID) [PMID 28205554]; TERT (BioGRID) [PMID 28205554]; TFDP1 (IntAct/BioGRID) [PMID 22094256].
CDK6 interacts with TGFBR1 (BIND/HPRD) [PMID 15761153]; TIPARP (BioGRID) [PMID 35439318]; TJP2 (IntAct/BioGRID) [PMID 22094256]; TNFRSF1A (BioGRID) [PMID 28205554]; TP53 (BioGRID) [PMID 28205554]; TPX2 (IntAct/BioGRID) [PMID 22094256]; TRA2A (IntAct/BioGRID) [PMID 22094256]; TRA2B (IntAct/BioGRID) [PMID 22094256]; TRAK1 (IntAct/BioGRID) [PMID 22094256]; TRDMT1 (BIND) [PMID 8805225]; TRIM15 (IntAct/BioGRID) [PMID 32296183]; TRIM25 (BioGRID) [PMID 29117863]; TRIM28 (BioGRID) [PMID 29955894]; TRIM67 (BioGRID) [PMID 36215168]; TSC1 (BioGRID) [PMID 28205554]; UBE2I (BioGRID) [PMID 24953629]; UBE2N (BioGRID) [PMID 31373842]; UBE2W (IntAct/BioGRID) [PMID 26186194, 28514442, 33961781]; UCHL1 (BioGRID) [PMID 23543736]; UHRF2 (IntAct/BioGRID) [PMID 21952639]; USP17L2 (BioGRID) [PMID 28067227]; USP51 (BioGRID) [PMID 32296027]; VGLL4 (IntAct/BioGRID) [PMID 22094256]; VIRMA (BioGRID) [PMID 29507755]; WDR33 (IntAct/BioGRID) [PMID 23602568].
CDK6 interacts with ZEB1 (IntAct/BioGRID) [PMID 22094256]; ZFP36 (BioGRID) [PMID 22094256]; ZMYM3 (IntAct/BioGRID) [PMID 22094256]; ZNF101 (IntAct/BioGRID) [PMID 22094256]; ZNF174 (IntAct/BioGRID) [PMID 22094256]; ZNF335 (IntAct/BioGRID) [PMID 22094256]; ZNF823 (IntAct) [PMID 22094256]; ZRANB1 (BioGRID) [PMID 35944360]; ZSCAN1 (IntAct/BioGRID) [PMID 22094256].
CDK6 is in a complex with CCND1 (IntAct/CORUM) [PMID 8930396, 9447971, 14681455]; CCND2 (CORUM) [PMID 9447971]; CCND3 (IntAct/CORUM) [PMID 8930396, 9447971, 14681455]; CDK4 (CORUM) [PMID 8930396]; CDKN1A (CORUM) [PMID 8930396].